GO term: tryptophanyl-tRNA aminoacylation
Species: Saccharomyces cerevisiae S288C
Database: Gene Ontology annotations
Description: The process of coupling tryptophan to tryptophanyl-tRNA, catalyzed by tryptophanyl-tRNA synthetase. The tryptophanyl-tRNA synthetase is a class-I synthetase. The activated amino acid is transferred to the 2'-OH group of a tryptophan-accetping tRNA. The 2'-O-aminoacyl-tRNA will ultimately migrate to the 3' position via transesterification.
Identifier: GO:0006436
Parent terms: is a tRNA aminoacylation for protein translation
Child terms with annotated genes: mitochondrial tryptophanyl-tRNA aminoacylation (1)
Aspect: biological process
Evidence codes: IBA biological aspect of ancestor; IEA electronic annotation; TAS traceable author statement

Genes annotated directly (2):
- MSW1 (tryptophan--tRNA ligase MSW1): involved in, IEA
- WRS1 (tryptophan--tRNA ligase WRS1): involved in, TAS PMID:10950302; IEA; IBA
